# GNF-PF-4459

Organism: Homo sapiens
Source: DGIdb

Targets (11):
- KDM4A (lysine demethylase 4A): DTC
- EHMT2 (euchromatic histone lysine methyltransferase 2): DTC
- S100A4 (S100 calcium binding protein A4): DTC
- NFE2L2 (NFE2 like bZIP transcription factor 2): DTC
- NSD2 (nuclear receptor binding SET domain protein 2): DTC
- BAZ2B (bromodomain adjacent to zinc finger domain 2B): DTC
- NOD2 (nucleotide binding oligomerization domain containing 2): DTC
- WRN (WRN RecQ like helicase): DTC
- ATXN2 (ataxin 2): DTC
- FEN1 (flap structure-specific endonuclease 1): DTC
- SMAD3 (SMAD family member 3): DTC
